Organism: Homo sapiens
Source: Enrichr library Rummagene transcription factors
Set type: gene sets mined from supplementary tables of open-access papers
Resource: https://rummagene.com/

Genes (23):
EML2, THTPA, KIF13B, PTK2, DDAH1, LRATD2, LNX1, SUMF1, IKBKB, SYBU, MPDZ, PTPN13, ABI2, EPB41L5, ARHGAP35, BRD8, TNFAIP1, TRPS1, KANSL3, LURAP1L, TRERF1, DRC3, LIMD1

Gene list: PMC4141782-pone.0105522.s006.xls-NFATC3-Unnamed 1 NFATC3
Study: PMC4141782
